Organism: Mus musculus
Source: Alliance of Genome Resources disease annotations
Evidence codes: IEA electronic annotation

Associated genes (1):
- Pex5 (peroxisomal biogenesis factor 5): implicated via orthology, IEA based on PEX5 (Hsa)

Disease: rhizomelic chondrodysplasia punctata type 5
A rhizomelic chondrodysplasia punctata that has material basis in autosomal recessive inheritance of homozygous or compound heterozygous mutation in the PEX5 gene on chromosome 12p13.31.
Identifier: DOID:0110854
Synonyms: RCDP5
Parent terms: is a rhizomelic chondrodysplasia punctata
